# abolished protein localization to prospore wall

Organism: Schizosaccharomyces pombe
Source: PomBase single-locus phenotype annotations

A cell phenotype in which a protein does not localize to, and is therefore absent from the prospore wall.

Genes whose perturbation gives this phenotype (1):
- meu10 (GPI-anchored protein Meu10): meu10-N117delta (partial_amino_acid_deletion, Not assayed or wild type, microscopy) PMID:11895484; meu10delta (deletion, microscopy) PMID:11895484

Identifier: FYPO:0008244
Parent terms: is a abolished protein localization during meiotic cell cycle
